Organism: Homo sapiens
Source: Harmonizome dataset TISSUES Curated Tissue Protein Expression Evidence Scores
Set type: tissue
Association: protein-tissue associations by integrating evidence from manual literature curation
Measurement: association by literature curation

Genes (28):
ABCF1, ABHD17C, APOM, ATG5, CAPN15, COL2A1, DENND2A, EPHX3, FXYD6, ITSN1, KHDC3L, KNOP1, LIF, MORF4, NANOG, NANOGP1, POLE2, PSMB5, PUDP, RAB28, RAN, RFC3, RPL30, RPS12, SERF2,
VPS72, ZNF266, ZNF462

Gene list: embryonic stem cell
Totipotent cell cultured from early embryo. Have the advantage that following modification in vitrothey can be used to produce chimeric embryos and thus transgenic animals. (BRENDA Tissue and Enzyme Source Ontology, BTO_0001086)
